Gene set: rsc complex
Species: Homo sapiens
Database: Harmonizome dataset COMPARTMENTS Text-mining Protein Localization Evidence Scores
Description: A protein complex similar to, but more abundant than, the Swi/Snf complex. The RSC complex is generally recruited to RNA polymerase III promoters and is specifically recruited to RNA polymerase II promoters by transcriptional activators and repressors; it is also involved in non-homologous end joining. (Gene Ontology, GO_0016586)
Set type: cellular component
Association: protein-cellular component associations from automated text-mining of biomedical literature
Measurement: association by text-mining

Genes (39):
- SMARCC2 (SWI/SNF related BAF chromatin remodeling complex subunit C2)
- SMARCC1 (SWI/SNF related BAF chromatin remodeling complex subunit C1)
- POLR2E (RNA polymerase II, I and III subunit E)
- SMARCA2 (SWI/SNF related BAF chromatin remodeling complex subunit ATPase 2)
- SMARCA4 (SWI/SNF related BAF chromatin remodeling complex subunit ATPase 4)
- YEATS4 (YEATS domain containing 4)
- PBRM1 (polybromo 1)
- H3-7 (H3.7 histone (putative))
- H3-3A (H3.3 histone A)
- H3-3B (H3.3 histone B)
- CHD1 (chromodomain helicase DNA binding protein 1)
- NIPBL (NIPBL cohesin loading factor)
- RAD18 (RAD18 E3 ubiquitin protein ligase)
- SETD2 (SET domain containing 2, histone lysine methyltransferase)
- PTER (phosphotriesterase related)
- SMARCB1 (SWI/SNF related BAF chromatin remodeling complex subunit B1)
- CUL1 (cullin 1)
- TBP (TATA-box binding protein)
- SKP1 (S-phase kinase associated protein 1)
- H2BC9 (H2B clustered histone 9)
- H2BC26 (H2B clustered histone 26)
- H2BC5 (H2B clustered histone 5)
- H2BC18 (H2B clustered histone 18)
- H2BC4 (H2B clustered histone 4)
- H2BC7 (H2B clustered histone 7)
- H2BC1 (H2B clustered histone 1)
- H2AC7 (H2A clustered histone 7)
- H2AJ (H2A.J histone)
- H2AC14 (H2A clustered histone 14)
- H2AC12 (H2A clustered histone 12)
- H2AC17 (H2A clustered histone 17)
- H2AC11 (H2A clustered histone 11)
- MACROH2A2 (macroH2A.2 histone)
- H2AZ2 (H2A.Z variant histone 2)
- H2AC8 (H2A clustered histone 8)
- H2AC4 (H2A clustered histone 4)
- H2AB1 (H2A.B variant histone 1)
- H2AB2 (H2A.B variant histone 2)
- MACROH2A1 (macroH2A.1 histone)
